Disease: Hypopharyngeal Neoplasms
Species: Homo sapiens
Database: Rat Genome Database disease ontology annotations
Description: Tumors or cancer of the HYPOPHARYNX.
Identifier: DOID:9001607
Synonyms: hypopharyngeal neoplasm; hypopharyngeal tumor; hypopharynx neoplasm
Parent terms: is a Pharyngeal Neoplasms
Evidence codes: IAGP association of genotype and phenotype

Genes annotated directly (1):
- SOD2 (superoxide dismutase 2): susceptibility, IAGP PMID:21940907
